detection of light stimulus involved in visual perception
Macaca mulatta, Gene Ontology annotations

The series of events involved in visual perception in which a light stimulus is received and converted into a molecular signal.

Identifier: GO:0050908
Synonyms: sensory detection of light during visual perception; sensory detection of light stimulus during visual perception; sensory transduction of light during visual perception; sensory transduction of light stimulus during visual perception; visual perception, detection of light stimulus; visual perception, sensory transduction during perception of light
Parent terms: is a detection of light stimulus involved in sensory perception; part of visual perception
Aspect: biological process
Evidence codes: IBA biological aspect of ancestor; IEA electronic annotation

Genes annotated directly (3):
- GNAT3 (G protein subunit alpha transducin 3): involved in, IBA
- RGS9BP (regulator of G protein signaling 9 binding protein): involved in, IBA
- GNAT1 (G protein subunit alpha transducin 1): involved in, IBA; IEA

Genes annotated directly: involved in, IEA (12):
- GUCY2F (guanylate cyclase 2F, retinal)
- CACNA2D4 (calcium voltage-gated channel auxiliary subunit alpha2delta 4)
- ZNF319 (zinc finger protein 319)
- PRCD (photoreceptor disc component)
- TULP1 (TUB like protein 1)
- A0A1D5QH92
- GRM6 (glutamate metabotropic receptor 6)
- CCDC66 (coiled-coil domain containing 66)
- ATP8A2 (ATPase phospholipid transporting 8A2)
- GNAT2 (G protein subunit alpha transducin 2)
- CACNA1F (calcium voltage-gated channel subunit alpha1 F)
- RPE65 (retinoid isomerohydrolase RPE65)
